pcrbased
Homo sapiens, Harmonizome dataset GeneRIF Biological Term Annotations

Set type: biological term
Association: gene-biological term associations from literature-supported statements describing functions of genes
Measurement: association by literature curation

Genes (16):
CCR2, CCR5, DMD, FLT3, FSCN2, HFE, IFNL3, LRP5, MPZ, NPM1, NQO1, PCDH15, SERPINA1, SHOX, SLC6A4, SNAP25
